# CTB-31O20.4

Organism: Homo sapiens
Source: miEAA, NPInter mature

microRNAs (4):
hsa-miR-330-3p hsa-miR-425-5p hsa-miR-758-3p hsa-miR-326
